Organism: Homo sapiens
Source: Enrichr library Azimuth 2023
Set type: marker genes of a cell type
Resource: https://azimuth.hubmapconsortium.org/

Genes (9):
AC079354.1, DNAH12, MUC16, S100A6, CFAP157, CLPS, PLCG2, DNAH3, PSCA

Set: Fetal Development-L2-Stomach-Ciliated Epithelial Cells
